Organism: Homo sapiens
Source: miEAA, NPInter mature

microRNAs (6):
hsa-miR-145-3p, hsa-miR-199a-5p, hsa-miR-199b-5p, hsa-miR-3118, hsa-miR-452-3p, hsa-miR-5195-3p

microRNA set: ISCA2
